positive regulation of synapse assembly
Canis lupus familiaris, Gene Ontology annotations

Any process that activates, maintains or increases the frequency, rate or extent of synapse assembly, the aggregation, arrangement and bonding together of a set of components to form a synapse.

Identifier: GO:0051965
Synonyms: positive regulation of synapse biogenesis; positive regulation of synaptogenesis; up regulation of synapse assembly; up-regulation of synapse assembly; upregulation of synapse assembly
Parent terms: is a positive regulation of nervous system development; is a regulation of synapse assembly; is a positive regulation of cell junction assembly
Regulates: positively regulates synapse assembly
Child terms with annotated genes: positive regulation of excitatory synapse assembly (2); positive regulation of inhibitory synapse assembly (1)
Aspect: biological process
Evidence codes: IBA biological aspect of ancestor; IEA electronic annotation; ISS sequence or structural similarity

Genes annotated directly (1):
- GHRL (ghrelin and obestatin prepropeptide): involved in, ISS; IBA

Genes annotated directly: involved in, IBA; IEA (10):
- CLSTN2 (calsyntenin 2)
- CLSTN3 (calsyntenin 3)
- LRRC4B (leucine rich repeat containing 4B)
- SLITRK1 (SLIT and NTRK like family member 1)
- SLITRK2 (SLIT and NTRK like family member 2)
- SLITRK3 (SLIT and NTRK like family member 3)
- SLITRK5 (SLIT and NTRK like family member 5)
- SLITRK6 (SLIT and NTRK like family member 6)
- SRPX2 (sushi repeat containing protein X-linked 2)
- SYNDIG1 (synapse differentiation inducing 1)

Genes annotated directly: involved in, IEA (10):
- BDNF (brain derived neurotrophic factor)
- CUX2 (cut like homeobox 2)
- EPHB1 (EPH receptor B1)
- EPHB2 (EPH receptor B2)
- EPHB3 (EPH receptor B3)
- GRID2 (glutamate ionotropic receptor delta type subunit 2)
- IL1RAP (interleukin 1 receptor accessory protein)
- LOC479600 (beta-catenin-interacting protein 1)
- LRTM2 (leucine rich repeats and transmembrane domains 2)
- SLITRK4 (SLIT and NTRK like family member 4)

Further genes annotated to more specific terms (2):
VSTM5, SEMA4A
